Organism: Mus musculus
Source: SMPDB, Enrichment Map gene sets
Note: members projected from human orthologs

Genes (24):
Sardh, Srr, Agxt, Shmt2, Phgdh, Gnmt, Shmt1, Amt, Maoa, Gldc, Alas1, Sars1, Cth, Gars1, Sds, Psat1, Dmgdh, Gcat, Glyctk, Psph, Dld, Aldh2, Gamt, Gatm

Pathway: Dihydropyrimidine Dehydrogenase Deficiency (DHPD)
Identifier: SMP0000179
